Disease: progressive myoclonus epilepsy 9
Species: Danio rerio
Database: Alliance of Genome Resources disease annotations
Description: A progressive myoclonus epilepsy characterized by childhood-onset severe myoclonic and tonic-clonic seizures and early-onset ataxia that has material basis in homozygous or compound heterozygous mutation in the LMNB2 gene on chromosome 19p13.3.
Identifier: DOID:0111450
Synonyms: EMP9; EPM9; PME type 9; progressive myoclonic epilepsy 9; progressive myoclonic epilepsy due to LMNB2 deficiency; progressive myoclonic epilepsy type 9
Parent terms: is a autosomal recessive disease; is a progressive myoclonus epilepsy
Evidence codes: IEA electronic annotation

Associated genes (1):
- lmnb2 (lamin B2): implicated via orthology, IEA based on LMNB2 (Hsa)
